CES2
Homo sapiens, miEAA, NPInter mature

microRNAs (24):
hsa-miR-103a-2-5p, hsa-miR-106b-3p, hsa-miR-122-3p, hsa-miR-1224-3p, hsa-miR-133b, hsa-miR-149-3p, hsa-miR-194-3p, hsa-miR-218-1-3p, hsa-miR-23c, hsa-miR-24-2-5p, hsa-miR-26a-1-3p, hsa-miR-26a-2-3p, hsa-miR-3126-3p, hsa-miR-3150a-3p, hsa-miR-3152-3p, hsa-miR-3173-3p, hsa-miR-3183, hsa-miR-342-3p, hsa-miR-455-3p, hsa-miR-493-5p, hsa-miR-520f-3p, hsa-miR-574-3p, hsa-miR-711, hsa-miR-942-5p
